Relations of Homo sapiens NET1 in MSigDB transcription factor motif sets, through Pathway Commons

NET1 has its expression controlled by HNF4A; MYC; NR2F2; PPARA; SP1.